microRNA set: BORC complex (GO:0099078)
Species: Mus musculus
Database: miEAA, GO Annotations indirect mature

microRNAs (12):
- mmu-miR-149-5p
- mmu-miR-185-5p
- mmu-miR-3112-5p
- mmu-miR-3470b
- mmu-miR-882
- mmu-miR-3087-3p
- mmu-miR-7b-5p
- mmu-miR-3085-3p
- mmu-miR-129-5p
- mmu-miR-3064-5p
- mmu-miR-376c-3p
- mmu-miR-3473a
